Organism: Macaca mulatta
Source: Gene Ontology annotations
Aspect: molecular function
Evidence codes: IEA electronic annotation

Genes annotated directly (2):
- MLLT3 (MLLT3 super elongation complex subunit): enables, IEA
- YEATS4 (YEATS domain containing 4): enables, IEA

GO term: histone H3K18ac reader activity
A histone reader that recognizes a histone H3 acetylated at lysine 18.
Identifier: GO:0140044
Parent terms: is a histone H3 reader activity
